Organism: Drosophila melanogaster
Source: Alliance of Genome Resources curated wild-type expression

Genes expressed here (1):
- grh (grainy head): (third instar larval stage, immunohistochemistry) PMID:27510975

Structure: embryonic optic neuroblast
Optic neuroblast that delaminates from the neuroepithelium during the embryonic stage (Hakes et al., 2018). These cells are produced continuously between embryonic stages 12 and 17, with a final number of around 8 or 9 per brain lobe (Hakes et al., 2018). They express similar markers to larval neuroblasts and produce neurons and glia during embryogenesis (Hakes et al., 2018). They enter G0 quiescence prior to larval hatching and persist into the larval stage, they are among the last neuroblasts in the larval brain to reactivate (Hakes et al., 2018).
Identifier: FBbt:00048429
Synonyms: EON
Parent terms: is a optic neuroblast
